Organism: Homo sapiens
Source: Harmonizome dataset GAD Gene-Disease Associations
Set type: disease
Association: gene-disease associations curated from genetic association studies
Measurement: genetic association by data aggregation from genome-wide association and other genetic association studies

Genes (51):
AHR, AHRR, AR, BRCA2, BRDT, CAMK4, CREM, DAZL, DDX25, DMC1, ERCC1, ESR1, ESR2, FAS, FASLG, FHL5, FKBP6, H2AX, IL1B, KDM3A, KIF17, KIT, MSH4, MSH5, MTHFR,
MTR, MTRR, PIWIL1, PIWIL2, PIWIL3, PIWIL4, PRM1, PRM2, REC8, SMC1B, SPATA22, SPO11, STRA8, SYCP1, SYCP2, TEX11, TEX14, TEX15, TNP1, TNP2, TSSK4, UBE2B, USP26, USP9Y, XPC,
YBX2

Set: azoospermia; oligospermia
disease cluster belonging to disease group reproduction (Genetic Association Database)
